Transcription factor: NKX6-2 (NK6 homeobox 2)
Species: Homo sapiens
Database: ChEA3 tissue library, osteoblast
Content: genes co-expressed with the factor in samples of this tissue

Co-expressed genes (300):
RP11-578F21.10, RP11-329A14.1, RASA4CP, FBN2, HIF3A, GPAA1P2, PCDHA14, HOXC12, SINHCAFP1, CDC42EP5, GP1BB, SLC5A2, PCDHA5, SFRP2, TLR9, COL4A5, LAMP3, F2RL2, CDX1, FAR2P4, TFAP2B, CACNA1H, MIR1915HG, AC104131.1, CTD-2544L4.1,
KRT18P3, AC098831.4, PCDHA12, RP11-366M4.17, SAP18P2, TGFBR3L, COL9A2, CALY, SFT2D3, FOXB2, POTEF, RNASEK-C17orf49, JUND, EVA1B, ST6GAL2, POTEE, SPRY1, NR2F6, TLL1, ITM2C, AC073310.4, SPINK5, NF1P8, PARP4P2, MMP23A,
ZNF579, CHAT, GLRA4, CTD-3051L14.13, GPR63, MED15P8, PCDH8P1, TSPAN5, PCDHA3, PCDHB2, FZD2, RPS2P7, TM6SF1, RP11-347C12.8, MIA, OR5B12, RP11-290H9.2, NPY1R, RP3-497J21.1, ZFP42, DCAF8L2, ALOX5AP, BMS1P9, CHST2, CLSTN2,
YBX3P1, INPP5F, FIBIN, RP11-101E3.5, RP11-710M11.1, TFEB, RP11-419C19.1, ZCCHC3, CTU1, PGBD4P8, MAGEL2, CICP3, PKIB, RP11-691N7.6, MMRN1, PCDHAC1, COL4A6, PAX3, RPL36A-HNRNPH2, PCDHA2, TACSTD2, SPON2, RP11-220D10.1, EVX2, RP4-725G10.3,
RASGRP2, NIPAL4, PCDHAC2, E2F6P4, AC234582.2, PCDHA6, HERC2P11, RGPD1, BNIP3P9, RP11-288C17.1, DNM3, RP11-550F7.1, TMEM63C, SSBP4, GLT8D2, COL18A1, CALCR, CTB-50E14.5, PCDHA8, SNX18P4, RASSF4, SLC18A3, PMS2P7, RRAS, MMP23B,
CDC27P2, POLRMTP1, AMN, ZSWIM4, RAB1C, SH2D1A, SH3BP2, PAPLN, SERPINA3, SPEG, C1orf87, TIGD5, CLUHP4, AC010091.1, MTA1, IER5, ACHE, PLD3, PAPPA, SOX12, KLF2P1, TTYH3, TRIP10, AP000304.12, RP5-1056L3.3,
SH2D3C, EGLN1P1, RP11-326C3.4, SLC22A17, TNFRSF6B, EXOC3L2, LRRC47, PRICKLE4, ZNF865, LEMD2, B4GALNT4, PCDHA7, STK10, STK25P1, OR51E1, RP11-216L13.17, CABLES1, ADA2, SSPOP, UNC5CL, AGRN, ZNRF2P1, RP11-106M7.4, FAR2P2, CEACAMP1,
MKNK2, AC129492.1, RP11-190G13.4, GSTT2, FBLL1, CTD-2086L14.1, PNMA8B, RPS4Y2, DMD, RP11-257K9.8, UBALD1, PPP1R3F, DCLRE1CP1, RGPD2, IQCJ-SCHIP1, ZFPM1, PRB4, CHKB-CPT1B, CT47A12, DCHS2, AC003002.4, FAR2P1, TBX1, LHX8, RP11-250H24.6,
AC007312.3, SETP3, SOWAHB, RP3-477O4.5, NECTIN2, RP11-977G19.10, GPR25, PPIAP13, GOLGA8S, AEBP1, RP11-182J1.14, MYPOP, SUMO2P6, ZNF444, KCNH8, ATP2B3, HS6ST1P1, F2R, TRIL, RP11-402J6.3, BMS1P10, PBX2P1, OBSCN, CRIPTOP2, POM121L8P,
DNM1, ZNF467, PVRIG2P, MEIS3, DLX1, RABAC1, BBC3, MDFI, IFITM5, ISYNA1, RAB11FIP1, HACD2, IGFBP2, AC087650.1, ZNF497, NDST3, ZNF358, KRT8, ADGRA2, RP11-1035H13.3, TRNP1, MARK4, DDX11L16, CBARP, IGFBP7,
TTC36, CTC-260F20.3, TJP3, NCOR2, OLAH, MAMDC2, RP4-800M22.4, SEPTIN7P3, ZNF282, SLC75A1, CRABP2, SOX18, CHST7, RP11-350E12.5, CITED4, PLEKHH3, LRRC24, SYDE1, MESTP4, FAM89B, CTC-360G5.8, NPM1P12, SPSB3, DUSP5P1, RP1-37E16.12,
RP11-89B16.2, YRDCP1, BCAR1, EPHX3, MCRIP2P1, PPP1R12C, SOWAHD, SNX22, ZNF580, MTATP6P19, EIF3CL, RPL9P25, BLOC1S4, RPL26P19, INAFM1, BBOX1, SP8, RNASEH1P2, SYT16, MC4R, RP11-754I20.3, MEX3D, CCDC107, CCDC102A, UFSP1
